Organism: Mus musculus
Source: Enrichr library Allen Brain Atlas
Set type: genes expressed above or below the brain average in a brain structure
Resource: http://www.brain-map.org/

Up-regulated or higher (301):
Adgrf5, Ngrn, Ston1, Cfap100, Anxa2, Tcf12, Tnfrsf25, Nhlrc3, Ralgapa2, Iqgap2, Irag1, Laptm5, Tex13b, Pcgf6, Pitx2, Ttc13, Clp1, Rbl2, Serpini2, Rassf1, Zbtb6, Pde6c, Tspan32, Unc45b, Tnf,
Gys2, Vwa3a, Trpc6, Slco4c1, Gpn1, Lrfn5, Msx1, Mpi, Ppil6, Reep2, Ranbp6, Marchf11, Or10a2, Ehd1, Ttn, Rnase9, Gpc4, Stxbp6, Ddx4, Slc7a11, Slc39a6, Ppp1r11, Smarcd2, Sh3gl1, Ybey,
Spata2, Ttc27, Cp, Zbbx, Mrc1, Pias2, Tab2, Nlrc5, Cdc23, Dydc1, Odad2, Vav3, Tdp1, Ly6d, ZNF606, Crlf1, Spdef, Bzw1, Taf4b, Ttll6, Srek1, Vwa3b, Rpl18a, Zfp467, Vps13c,
Tnfaip6, Krtdap, Pygb, Spats1, Plekhg1, Cdc40, Ddx41, Rcc2, Chordc1, Gtsf1, Sipa1l3, Dnaaf19, Itpka, Agxt2, Spock3, Il10, Gon4l, Mcoln1, Sec24d, Fxyd3, Nxt2, Sema3f, Slc66a2, Pds5a, Tbkbp1,
C1ORF50, Ikzf4, Lztr1, Spp2, Heatr5a, Hes3, Mvp, Slc25a18, Dgka, Eef2kmt, Elmo2, Wdr43, Vgll2, Ndufs3, Spo11, Dpf3, Amhr2, Cxxc1, ZNF558, Slc29a1, Sf3a3, Phip, Myom1, Otop3, Tdo2,
Lhfpl2, Btbd16, Chrna3, Tmem239, Smoc2, Rln1, Slc4a7, Adra2b, Trim11, Epha1, Nprl3, Rwdd3, Or6n1, Kif6, Fbxo24, Map7d3, Shprh, Insl6, Gdpd4, Slitrk6, Mettl15, Tial1, Prkag3, Bbs10, Arsj,
Mtmr12, Cdh24, Ciita, C1ORF189, Invs, Nsun7, Fnip2, Cfap52, C9ORF117, Sp1, Pcgf5, C19ORF18, Nfkb2, Mib2, C1ql2, Vtn, Sars2, Clvs2, Axin2, Frmpd2, Cfh, Cuedc1, Cxcl5, Gpr151, Enkur,
Dcakd, Egfl7, Pabpc5, Trim55, St18, Ca3, Plk5, Abcc4, Zbtb17, Gpbp1, Btn2a2, Rfx6, Rsl1d1, Htr4, Pkia, Tnc, Gpat3, Mecom, Tcf7l2, Htatsf1, Shisa9, Vps45, C1ORF106, Pkib, Nell1,
Dsp, Tbc1d22a, Nudt13, Prc1, Myo1h, Myl9, Fcer1a, Colec10, Rnf8, KIAA0100, Lefty2, Npr1, Slc7a14, Mcm6, Pabir2, C20ORF96, ZNF384, B4galt4, Ippk, Popdc2, Gdpd5, Kif26b, Dpy19l2, Ezh1, Dhx40,
Ppie, Kif27, Wipi1, Map3k14, Klf13, Or2b11, Ccbe1, Slc25a34, Npr2, Pax3, Sh3bp5, Tanc1, Cyp7b1, Eya4, Ccdc85a, Or9a2, Lct, Fyco1, Rprd1a, Ntf3, Fzd1, Gbp6, Mindy3, Ppfia2, Rasl10a,
Cdhr4, Ccr10, Prox1, Glis3, Ttll10, Cry1, Grid2ip, Emg1, Gjb6, Armc1, Dsg4, Slc24a1, Bcl7a, Rfx3, Pros1, Rbpms, Sntb1, Igbp1, Prdm5, Nsa2, Rras2, Cep57l1, Pou4f3, Epha7, Pikfyve,
Cdh19, Slc26a1, Fcrl1, Or5ar1, Med17, Amtn, ZNF726, Grin2d, Tnfrsf18, Rgs16, Zfpm2, C12ORF65, Mos, Lrrc3b, Ffar3, Lyg2, Senp2, Or52b2, Lrrtm4, Cachd1, Sycp3, Or4q3, Carmil1, Retsat, Sema5a,
Ntng1

Down-regulated or lower (300):
Rbp7, B3gnt7, Mcm9, Det1, Duoxa1, Gstm3, Kcnk13, Tex22, Eif2b4, Plcb3, Rassf7, Rpp14, MS4A6A, Nphs2, Ccl22, Hax1, Pik3r4, Fam149b, Ptp4a2, Cenph, Fam124a, Atic, Trarg1, Zbp1, Fosl1,
Sema3a, Gabra6, Plbd1, Mmp9, Adam11, Crh, Sdf2l1, Otol1, Prg3, Ap3s2, Akr1b10, Usp16, Rab3b, Nudt16, Ccrl2, Clcc1, Adam19, Ipo13, Lrrc8a, Tcta, Cyb5r1, Gpr176, Mgat2, Fam76b, Tut1,
Emcn, Foxd3, Sh3bp5l, Hectd3, Fosl2, Krt23, Txn1, Zdhhc2, Cox4i2, Psma7, Cfap263, Slc45a2, Fdft1, D2hgdh, Sbsn, Bloc1s1, ZNF208, Birc5, Nuak1, Anapc13, Pigk, Slc26a8, Pdlim2, Gpr45, Spryd4,
Chrm4, Kit, Zfp42, Trmt6, Uso1, Mlxipl, Mapre1, Meis2, Epx, Slc33a1, Ift74, Ankrd16, Boc, Homer2, Tmem117, Gspt2, Mypn, Tsen34, Cpap, Cdc34, Jaml, C1ORF35, Vps72, Htr3b, Dmp1,
Creb3l3, Mrps18b, Hivep3, Zdhhc13, Cntd1, Igf1, Rfc3, Cth, Rpp21, Thap2, Plk3, Etnk2, Yap1, Ccdc54, Panx1, Hmox1, Pag1, Ankrd35, Eloc, Slc16a4, Anxa7, Tada2a, Zfp618, Dhh, Riox2,
Pcsk1, Pla2g2c, Med31, Tmem65, Ddit4l, S1pr4, Tnfrsf12a, B3gnt8, Hsd17b10, Frg1, Pgd, Mthfd1l, Hsf2, Actn4, Cln3, Zbtb24, Terf1, Impa2, Zswim3, Mep1a, Cryba4, Lmx1b, Hmgxb3, Nmb, Adamtsl2,
Mrps23, Birc2, Abcd4, Crhr2, Marco, Zcchc4, Prdx2, ADH1C, Nsmce1, Gmds, Atg12, Pold2, Nuf2, Zfp346, Pfkfb3, C1ORF74, Aox1, C1ORF85, Cfap68, Ppcs, Trappc5, Stx17, Adm, Mtor, Creb1,
Rhebl1, C15ORF57, Gfi1b, Atg2a, Pir, Nfil3, Sdf2, Ube2f, Col18a1, Slamf7, Usp5, Txndc11, Pla2g4a, Cask, Slc10a4, Dnajb4, Pfdn1, Scamp4, Pdcl, Dlx1, Pctp, SULT1C3, Hacd1, Mfap3l, Rab22a,
Med23, Htr6, HIST1H2BI, Odf2l, Abcc6, Krtcap2, Lig1, Pigf, Armc8, Paics, Bid, Tm6sf1, Rhbdf2, Fgf6, Scn4a, Bche, Bcat2, Ccdc83, Nit2, Mcrs1, Dcaf10, Senp1, Timd4, Ube2a, Wee2,
Pnpla2, Hpcal1, Aspdh, Mrps12, Stx19, C10ORF10, Dnd1, S100a10, Rcc1l, Dnase2a, Art3, Prkci, Htr3a, Dhrs11, Cd72, Mcm3, Gys1, Bag2, Tmem97, Tec, Hsd17b2, AKR1C3, Niban1, Anxa4, Itgad,
P4ha2, Tex261, Acads, Stat5b, Abhd2, Tipin, Kif12, Sytl5, Alpk2, Cpne2, Bcorl1, Cetn2, Exosc6, Hsd17b14, Mrpl32, Snrpd2, Srbd1, Cckbr, Rpp30, Rnf222, Pcmtd1, Nras, Gsto1, Nsun5, Gls,
Btk, Slc41a3, Tlx2, Pex5, Ccn4, Pcsk9, Trhr, Pcyt1b, Slc5a1, Gask1a, Snrnp27, Aldh1l2, Mmp11, Gcnt1, Tbl1x, Ttl, Cd320, Acbd4, Cxcl16, Os9, Rad54l, Itgb1bp1, Arhgap26, Larp1, Vpreb3

Gene list: lateral part of JcP
